immune system development
Gallus gallus, Gene Ontology annotations

The process whose specific outcome is the progression of an organismal system whose objective is to provide calibrated responses by an organism to a potential internal or invasive threat, over time, from its formation to the mature structure. A system is a regularly interacting or interdependent group of organs or tissues that work together to carry out a given biological process.

Identifier: GO:0002520
Parent terms: is a immune system process; is a system development; is a animal gross anatomical part developmental process
Child terms with annotated genes: somatic diversification of immune receptors (23); tolerance induction (6); hematopoietic or lymphoid organ development (24)
Aspect: biological process
Evidence codes: IBA biological aspect of ancestor; IEA electronic annotation

Genes annotated directly (2):
- CACNA1C (calcium voltage-gated channel subunit alpha1 C): involved in, IEA
- GATA3 (GATA binding protein 3): involved in, IBA

Further genes annotated to more specific terms (52):
ACOD1, ACOD1L, ADAM17, AICDA, ARTN, BAP1, CDH17, CTNNBL1, EPHB3, FADD, FGF10, FOXE1, FOXJ1, FOXN1, HAND2, HES1, HMCES, HSPD1, ICOS, KIAA1841, LIG4, LRP5, LRRC17, MCM3AP, MSH2,
MSH3, NBN, NFKBIZ, NHEJ1, NKX2-5, PCID2, PMS2, POLQ, PPP1R36, PRKDC, PTPRC, RAG1, RAG2, RET, REV1, RNF8, SAMHD1, SBDS, SHH, SMC4, TCF21, TGFB2, TGFB3, TNFAIP3, XRCC4,
YY2, ZBTB46
